# CG42741 (uncharacterized protein)

Organism: Drosophila melanogaster
Source: ChIP-Atlas target genes
Method: ChIP-seq peaks within 5 kb of the transcription start site, averaged over public experiments; at most 1,000 genes are listed

Genes ranked by mean peak score (1000):
ppk6, Hacl, OstDelta, CG18635, CG14488, PolA1, eca, CG9444, CG32939, CG18542, Fer2, CG5916, Mic26-27, ave, Rpn6, ND-B15, CG10151, AttB, AttA, CG14657, BBS5, GNBP2, GNBP1, Capr, Epg5,
CG6325, CG8613, p24-2, Unc-115b, Sam-S, Nhe1, Creld, SCCRO4, Pex23, CG32225, CG4502, CG8617, FRG1, Mst84B, CG1965, CG1105, mtSSB, CG6126, CG31287, cyst, Snx27, Gp150, CG15773, CG4866, CG4853,
CtsK2, CG34193, APC10, Spn28F, Pvr, CG43057, CG14277, nanos, CG5835, CG11779, MED7, Cap-H2, CG31272, Nrg, gammaCOP, CG31122, CG10864, Nsun5, CG42359, alph, CG7567, CG31041, CG11470, CG15468, Coq7,
CG11964, TAF1C-like, MESK2, Fkbp14, CG46395, udd, Cul4, stx, ras, kibra, CG7530, mnb, Gss2, Gss1, CG6788, CG12985, Sting, Prosalpha7, Orc6, CG1671, stai, CG9175, Lk, CG34039, Zdhhc8,
BCL7-like, vimar, CG30156, CG17002, RpLP1, CG13692, CG13690, CG11885, BBS8, pug, CG46459, CG14683, snama, CG16786, Ino80, Aptx, CG31244, kat-60L1, jagn, CG2082, CG9636, CG33722, CG18749, CG15864, Ada2b,
RhoGAP93B, CG7044, Tbc1d22, mi, RabX1, XNP, Tsp2A, Naa30A, MTPAP, CG7650, CG5116, CG42488, CG13449, CG11409, Vps36, Liprin-beta, CG7069, CG34149, CG18596, bgcn, Pym, Sik2, CG4281, CG4194, CG14054,
mRpL19, Unc50, CG8043, CG33325, CG11755, sage, Vps16A, TrpRS, CG5510, CG13606, Mgat1, CG43308, sced, Dpit47, Adf1, rngo, Cdc50, eIF3f1, eIF4E6, CG1951, CG14518, CG6761, CG16711, CG8405, M6,
Glg1, CG11858, Kdsr, prg, dachs, Agpat2, CG1407, CG12129, CG11857, Dbp45A, Nadk2, CG13742, CG6125, Atx2, rut, glo, Kyat, COX5A, SMC1, Hsp68, CG6000, aux, CG31516, Sry-delta, Sry-alpha,
PIG-C, Drsl5, Drsl4, Drsl3, Drsl2, Dpm2, CG12016, tej, chk, Zip42C.2, Zip42C.1, CG45092, dUTPase, Art8, Acp32CD, ocn, janB, janA, ZIPIC, Sry-beta, fra, PIG-O, CG5174, nsl1, c(3)G,
Uros2, Acyp2, CG7289, CG15362, CG15356, trem, Regnase-1, idc, Rsph9, Polr2J, CG15141, piwi, pds5, otk2, TTLL4A, Mppe, CG12253, CG10041, CG10038, ssh, mah, Nmnat, wake, loco, Spx,
Rbcn-3A, Ir60e, CG4612, Brca2, CG5757, CG5098, U4-U6-60K, CG7564, CG16896, Atf-2, mRpL37, Rbp1, Mcm5, CG14687, Art1, tant, Jon65Aiii, Jon65Aii, Jon65Ai, CG6592, Paip2, CG7381, CG7091, CG31342, Sirt7,
CG11843, CG11842, CG11841, cerv, CG9215, CG8097, CG7872, Alp11, PGAP5, CG8475, CG8460, Sf3a1, Irc, ATbp, chif, CaBP1, CG4455, Hyls1, hdm, Ykt6, Kpc1, CG42542, Phm, Pask, CG30178,
aurA, CG3281, tws, TAF1B, Invadolysin, CG42759, wapl, PIG-U, Dh31, Cyp4d1, CG3630, CG13097, CG13096, smid, SMSr, CG4332, CG4318, CG12096, Bap60, FAM21, CG9945, CG11180, Spec2, RpL13A, CG31551,
Dph4, nclb, Taf5, Pex6, CG30016, CG30015, ebd1, CG3386, CG17129, Sdhaf3, Dhfr, Der-2, mRpL4, cact, CG4440, CG4278, Hil, Sec23, MTA1-like, sav, Ublcp1, Ctns, Sf3b1, Nle, CG3744,
CG31381, CG2794, uncNacbeta, CG11089, mthl10, mth, Ptpmeg, Hsp70Ab, Hsp70Aa, RpL32, CG7943, dah, HDAC6, CG9114, PpD3, CG34409, CG31415, CG12948, GC1, CG12213, Flo2, CG32590, CG14410, Grx5, Tmem63,
uno, wgn, Hsp60A, CG42249, bigmax, Hmu, CG3368, CG3348, Ubc6, Grip163, Jhbp3, gammaTub23C, Rrp1, CG9643, CG9641, CG3165, IKKepsilon, CG31678, Oatp30B, pad, Sulf1, SF2, Vps15, Vml, CG8420,
CG2924, Grp170, rb, CHOp24, CG3568, Pep, CG43085, yellow-e3, yellow-e2, spin, GILT1, Dpm3, bun, Scm, Dh44, viaf, CG6931, RpS30, CG15696, mRpS17, Nop60B, CG7457, RpS28a, Mgat2, Axn,
Ube3a, Plod, CG7600, CG42671, kto, Papss, a6, CG32809, Pex10, Pcyt2, CG12099, D1, ste24b, ste24a, NiPp1, CG6805, AsnRS-m, rtp, Mms19, Kat60, Skp2, CG9776, CG14645, CG1103, Sirt4,
OtopLc, CG4119, mRpL42, PIG-N, Girdin, Cdc2rk, MnM, CG12920, Jhe, CG30095, jigr1, Mtch, Mkp, CG34140, CG13875, Tango6, Nak, Rab35, Phf7, Rbf, CG16989, mRRF1, Klp67A, Hsp67Bc, Fdx1,
CG4452, CG34456, CG5004, RpS10b, CG14220, CG14205, Hsp110, CG6661, CG6650, FucTC, Dci, CG4610, hng2, Pif1B, Pif1A, CG9839, CCT7, Spn, DppIII, COX7AL, COX7A, PNKP, Arl2, osa, Pxt,
Zip99C, CG34133, CrebB, CG34460, CG34459, su(sable), klar, Dredd, CG8950, Mov10, Usp47, DnaJ-1, gudu, CG5149, CG12118, CG12106, CG12057, CG12056, tyn, Tsp39D, IntS8, Fen1, cyc, GluRS-m, Fibp,
Deaf1, Cyp305a1, Rab21, Coa7, Hipk, Cypl, BORCS6, tld, asp, sip1, CG14006, CG11149, CG11030, dgrn, Sec20, Hpr1, CG46303, twe, lectin-22C, Su(dx), PRL-1, EndoGI, CG4935, CG42296, TFAM,
Srp14, GC2, EloB, CG5412, CG34008, eIF3c, CG30109, CG30108, CCHa1-R, RhoGAP68F, ND-SGDH, CG5645, Atg12, SERCA, Enoph, CG12163, CG1113, Sac1, Psf1, Klp61F, CG9133, CG9130, Bfc, CG32318, NAT1,
gb, CG6066, CG5880, CG5815, Fbxl4, CG42271, Dus2, tkv, Cyp4ac3, Cyp4ac2, mbt, Ubc7, SMC3, CG9784, Hph, Usp5, BtbVII, Tfb1, CG34443, CG34442, CG34184, Arc2, Arc1, TER94, mu2,
Cnb, tay, row, mRpL41, MSBP, CG8093, CG8079, CG15916, CG11808, CG8252, CG30349, CCT8, fax, Serinc, mRpL44, Snr1, Hcs, HDAC3, CG45100, rux, MCTS1, Hip1, CG5937, CG32106, Tengl3,
Tengl2, Tengl1, Sec24CD, hts, CalpA, tinc, Odj, CG17801, Alg1, Tpr2, Nepl8, ppk19, Obp99a, Cap-D2, Bub3, Rab10, CG17068, Chc, CG8565, Tnpo-SR, Snapin, HemK2, RIOK2, GlnRS, CG11891,
CG11889, jvl, Hsc70-3, Usp1, CG14507, MCU, shi, CG11537, Alg2, sud1, PIG-S, Mink, CG11168, mRF1, kek4, Ski6, CG9426, CG16812, btn, Efa6, Dph5, CG6937, CG33107, Lap1, CG12853,
Agps, CG4622, CG13585, CG11413, wac, DIP2, CG14442, CG14441, CG14440, SCaMC, ArfGAP1, RanBPM, CkIalpha, CG12896, eIF2D, Slbp, Samtor, Rpn2, Pglym78, CG3565, Sik3, CG44435, CG44434, CG44433, CG42855,
slo, rno, mri, Ppox, NitFhit, CG31126, Tao, Spt3, DCAF12, CG14218, CG14204, dome, Ubqn, CG14227, mrn, Ufsp2, CG12301, AIMP2, beta-PheRS, Nnk, Bulli, CG10147, a10, Fit2, CG7730,
CG6652, aralar1, CG2224, CDase, Vps45, MBD-like, CG9393, CG16789, AP-1mu, l(1)G0020, brun, CG2614, CG1789, stnB, stnA, mxc, amx, Larp7, Dsor1, Pat1, CG17717, CheA56a, CG30122, pon, eff,
CG3081, Alms1b, Alms1a, Ehbp1, Dark, Paip1, rdog, grsm, Spc25, Cyp304a1, CG14384, Vap33, Sec61alpha, Prx6b, Gem4c, Daxx, CG9536, ITP, icln, Smurf, RhoGAP54D, ND-51L1, CG30105, mtDNA-helicase, RpS2,
Bka, Usp7, Cyp318a1, Cyp311a1, mkg-p, Tpt, CG13667, Pcif1, CG11396, wfs1, cd, Nup133, Gclm, Cep135, CG32847, CG17625, CG13458, cert, Trc8, CG4741, CG4707, CG42361, CG42360, Adck1, sra,
Bin1, Rpp25, PGAP3, Hsepi, CG9410, CG17266, bam, RpS27, Nup37, Nup358, HisRS, Ggt-1, CG6470, Bx, mute, Ufm1, PIG-V, CG9010, CG6665, Wdr92, Prestin, CG5290, G9a, CG3038, Hsp83,
CG42525, CG14966, CG14965, CG14958, CG14957, CG5273, CG5254, CG10418, hppy, Trp1, wkd, CG6790, CG5342, tHMG2, tHMG1, Pfdn5, CG5376, CCT1, THADA, Hers, Plap, Charon, CG4887, CG31922, CG14341,
nAChRbeta2, Pp1alpha-96A, DZIP1, hfw, dor, Pop2, Mur2B, CG6928, CG3740, Rrp46, Irp-1B, CG6345, Tsr1, omd, flfl, lqf, S6kII, PAN3, CG32486, Yip1d1, Vha68-1, mTor, CG7988, CG7183, CG14314,
inc, CG14795, CycT, rdhB, Sar1, Mtap, Lhr, CG6550, Bap55, RNaseZ, Obp46a, Ndg, CG12909, Rsbp15, Cog1, CG4860, CG14742, Cdk2, CG42322, CG31205, CG17267, mthl2, TM9SF3, Sbf, Eaf6,
CG10591, Ndfip, Krn, CG7484, snf, dhd, TrxT, Cdk7, CG4198, CG3323, CG17764, grau, CG9346, CG30291, Vps13D, Klc, CG10984, CG10973, AkhR, Aatf, sw, obst-A, erm, bai, Ythdf,
Der-1, CG31115, Map205, boca, Vps13, Rpe, sov, shtd, Nup153, CG6299, CG6294, CG15642, l(2)k01209, cnk, miple1, mRpL17, Tudor-SN, CG34263, Nipsnap, pix, Srp68, CG5644, Mfap1, CG5687, CNBP,
CG9849, CG42694, GrlHz, CG3788, Hira, CG15478, eRF1, Rbbp5, CG5618, Rs1, RagC-D, Gasz, CG8708, CG30373, Ent1, PhKgamma, CG31191, Atpalpha, Socs16D, CG6398, Nelf-A, CG3337, ND-B14.5A, Cyp4d2, Cyp4d14,
mRpL10, Tbc1d15-17, CG11617, veli, shams, Stt3B, PQBP1, CG11920, CG11839, CG11836, SdhBL, Flacc, Sld5, RpL34a, PIG-P, Ak1, Tcs6, CG14551, Trmt61, CG14543, xit, nonC, Nf-YC, Atx-1, Tace
